Organism: Homo sapiens
Source: Enrichr library CellMarker Augmented 2021
Set type: marker genes of a cell type
Resource: http://biocc.hrbmu.edu.cn/CellMarker/

Genes (50):
- CD8A (CD8 subunit alpha)
- ITGAE (integrin subunit alpha E)
- NCR2 (natural cytotoxicity triggering receptor 2)
- CD4 (CD4 molecule)
- FASLG (Fas ligand)
- GZMB (granzyme B)
- NCR1 (natural cytotoxicity triggering receptor 1)
- LRRC36 (leucine rich repeat containing 36)
- FCGR3A (Fc gamma receptor IIIa)
- ITGAM (integrin subunit alpha M)
- IL33R (interleukin 33 receptor)
- FCGR3B (Fc gamma receptor IIIb)
- SPN (sialophorin)
- CD69 (CD69 molecule)
- KIT (KIT proto-oncogene, receptor tyrosine kinase)
- IL7R (interleukin 7 receptor)
- CD27 (CD27 molecule)
- FLT3 (fms related receptor tyrosine kinase 3)
- ITGA4 (integrin subunit alpha 4)
- CD38 (CD38 molecule)
- KLRC1 (killer cell lectin like receptor C1)
- CD160 (CD160 molecule)
- B3GAT1 (beta-1,3-glucuronyltransferase 1)
- IL2RB (interleukin 2 receptor subunit beta)
- IL17RA (interleukin 17 receptor A)
- KLRK1 (killer cell lectin like receptor K1)
- IL18R1 (interleukin 18 receptor 1)
- MME (membrane metalloendopeptidase)
- IL21R (interleukin 21 receptor)
- SELL (selectin L)
- KLRG1 (killer cell lectin like receptor G1)
- ITGAX (integrin subunit alpha X)
- IL12RB1 (interleukin 12 receptor subunit beta 1)
- CCR4 (C-C motif chemokine receptor 4)
- PTPRC (protein tyrosine phosphatase receptor type C)
- CD81 (CD81 molecule)
- CD244 (CD244 molecule)
- KLRD1 (killer cell lectin like receptor D1)
- CD7 (CD7 molecule)
- NCR3 (natural cytotoxicity triggering receptor 3)
- LAIR1 (leukocyte associated immunoglobulin like receptor 1)
- NCAM1 (neural cell adhesion molecule 1)
- CD34 (CD34 molecule)
- LY9 (lymphocyte antigen 9)
- KLRB1 (killer cell lectin like receptor B1)
- CCR6 (C-C motif chemokine receptor 6)
- CD68 (CD68 molecule)
- ZAP70 (zeta chain of T cell receptor associated protein kinase 70)
- GZMA (granzyme A)
- CXCR3 (C-X-C motif chemokine receptor 3)

Set: Lymphoid cell:Undefined
